# ARID5B (AT-rich interaction domain 5B)

Organism: Homo sapiens
Source: ChEA3 tissue library, hematopoietic
Content: genes co-expressed with the factor in samples of this tissue

Co-expressed genes (300):
DEFA11P, AC005040.3, EDA2R, RP11-274B21.12, OR2AT1P, ZNF271P, RP11-1166P10.8, OR1S1, ZNF570, RP11-241I20.4, RP11-140L24.3, ANKRD33B, RP11-368M16.6, ERG, PTCHD3P1, ZNF891, VIPAS39, RMI1, ATPAF1, DCK, TMOD2, IPMK, DEMA1, RP11-55J15.2, COPB2,
RABIF, EIF2B5, KIF25, SOCS6, GALNT11, MTRF1, B3GAT2, MSTN, EIF4E3, SH2D4B, ARR3, SUFU, KAZALD1, OR1S2, EEF2K, AC004938.5, RP11-927P21.5, AC104389.32, PTTG3P, RP11-567O18.1, NT5C2, AC138744.2, SETX, RMDN3, OPALIN,
APOBEC3F, RP11-793H13.12, SHOC1, ZNF84, CTD-2509G16.1, PAEP, EXOSC9, CLOCK, B4GALT4, RP11-274B21.3, LINC01347, GLP1R, UBE2W, IBA57, TPM3P6, RP11-126D17.1, DET1, RP11-295H24.3, CFAP92, SNAP47, RPL7P31, SUCLA2P3, NCOA3, HSD17B11, PDIA3P1,
DAGLB, DPF1, KCNB1, TRAF6, ATPAF2, NDUFAF6, TMEM255B, PLA2G10, NPFFR2, CNTNAP5, RP13-104F24.1, CDHR3, DGKE, ANKRD7, RAB39A, HMHB1, RBMX2P5, THSD4, NEBL, RP11-1070B7.1, AC104634.3, RSPH10B, TMEM106A, DRC3, ZNF738,
RGL3, RP11-568K15.1, RFC2, LRRC74BNL, RSPH10B2, SHCBP1L, RPL23AP80, KLC3, PCBD2, ZNF283, HCG27, RP11-123C21.2, FFAR1, OR7A17, BCRP2, CORIN, MRPS33, LRRC14, TOP2B, ARHGAP42P4, FOXO1, UNC45B, CLEC2D, SLC6A4, B4GAT1,
DNAJC18, TLCD2, VTI1A, DRC8, SHISA2, PRORY, FAM131A, SMARCC2, ALDH5A1, RNFT2, PFKFB2, PTRH1, HERC2P8, CYCSP45, ZSCAN31, HERC2P5, LILRB5, DOC2A, MOCOS, KRT18P7, ZNF428, FBLIM1, OR4A13P, INSL3, CCDC40,
CROT, RPL21P12, TRIM16L, ACER1, TCF23, VSTM4, CYS1, SLC7A14, TMEM134, UGT8, RP11-274B21.13, SAG, RNF207, LECT2, ELL2P2, TFAP4, DNAJB4, TMEM135, RP11-354K4.1, WDFY1, VPREB1, TOGARAM1, NPHP1, MIDEAS, MBD4,
ARHGAP17, RP11-329N22.2, CHST9, P2RX5-TAX1BP3, DNAH3, HMGB1P8, GS1-165B14.2, ODAD1, ZIK1, TRPS1, MKRN9P, CELP, TCAM1P, GIPR, APOOL, AC004069.1, ZNF70, SIX4, ZNF396, NDUFAF7, XRCC6P4, GNG10, Z97634.3, PLK2, SSBP2,
ZNF599, DNTT, HRH4, PDCD6, TNRC6B, PRH1, CTRB2, IRF2, HNRNPRP1, SYNPO2L, RP11-463M14.1, OLAH, PNPLA5, SLC19A4P, MORN3, SLC35G6, GEMIN6, LRRC2, RP11-1021N1.1, ARHGEF4, CTD-2027I19.2, SHISAL2A, COQ8B, KB-1562D12.2, EDEM1,
SIPA1L1, BEND2, FYB2, NGLY1, CCDC50, MINAR2, PHACTR1, RWDD2B, NUS1P1, PTGES3P1, SOX4, PTPRE, PHYHD1, MTCYBP14, TPM3P9, AP002962.1, ZNF674, PLD5, ZNF519, SSTR2, MESD, RAD52, CNGA1, AC008074.1, ACSM2A,
RP11-75L1.2, SMAD1, EXOC3L4, AC074290.1, AC010287.1, RP11-497J7.4, MAP3K9, RP11-822P1.1, MYO1C, CHST6, CRIPTO3, C2CD4A, DDX53, GALR1, WDR97, AC114973.1, TEDDM1, CRIPTOP1, RNF180, TBC1D27P, HPS4, KRT18P55, RP1-296G17.3, ZNF605, ANKS4B,
ZNF442, SLC25A45, AC092718.1, COL27A1, ABCB5, ZC3H12D, RP11-448N3.1, ADAMTS18, SLC35E3, UGT1A2P, TRPV3, PCDHA10, RP11-432M8.13, GS1-542M4.3, MAGI2, SRIP1, DHRS7C, SLC25A16, TRMT112P5, RP11-215I16.1, AC006499.4, PGBD4P5, AL645728.1, OR5BE1P, JAGN1
